Kdm5a
Mus musculus, miEAA, TransmiR Transcription factors precursor

microRNAs (354):
mmu-mir-7002, mmu-mir-7061, mmu-mir-7084, mmu-mir-466f-4, mmu-mir-219c, mmu-mir-6952, mmu-mir-6948, mmu-mir-5100, mmu-mir-6964, mmu-mir-7674, mmu-mir-103-1, mmu-mir-5134, mmu-mir-6995, mmu-mir-7036a, mmu-mir-7664, mmu-mir-7081, mmu-mir-6407, mmu-mir-7068, mmu-mir-3473f, mmu-mir-8093, mmu-mir-12187, mmu-mir-17, mmu-mir-5621, mmu-mir-7016, mmu-mir-702,
mmu-mir-1938, mmu-mir-5136, mmu-mir-6921, mmu-mir-186, mmu-mir-5619, mmu-mir-707, mmu-mir-6947, mmu-mir-320, mmu-mir-6409, mmu-mir-8111, mmu-mir-1839, mmu-mir-7033, mmu-mir-6993, mmu-mir-6897, mmu-mir-7029, mmu-mir-148b, mmu-mir-705, mmu-mir-455, mmu-mir-7048, mmu-mir-6916, mmu-mir-678, mmu-mir-7051, mmu-mir-6516, mmu-mir-7028, mmu-mir-3112,
mmu-mir-3088, mmu-mir-185, mmu-mir-9769, mmu-mir-6967-1, mmu-mir-6900, mmu-mir-3066, mmu-mir-3083b, mmu-mir-701, mmu-mir-1947, mmu-mir-6541, mmu-mir-8106, mmu-mir-7237, mmu-mir-1951, mmu-mir-1892, mmu-mir-20a, mmu-mir-3474, mmu-mir-6986, mmu-mir-697, mmu-let-7f-2, mmu-mir-7083, mmu-mir-1956, mmu-mir-130a, mmu-mir-12197, mmu-mir-6988, mmu-mir-9-3,
mmu-mir-7667, mmu-mir-7074, mmu-mir-6919, mmu-mir-6904, mmu-mir-6959, mmu-mir-23b, mmu-mir-7053, mmu-mir-7658, mmu-mir-7089, mmu-mir-5618, mmu-mir-6984, mmu-mir-5625, mmu-mir-709, mmu-mir-6907, mmu-mir-8107, mmu-let-7g, mmu-mir-6932, mmu-mir-24-1, mmu-mir-7069, mmu-mir-6942, mmu-mir-7038, mmu-mir-6769b, mmu-mir-339, mmu-mir-12192, mmu-mir-7070,
mmu-mir-7088, mmu-mir-3473g, mmu-mir-3057, mmu-mir-5131, mmu-mir-7023, mmu-mir-677, mmu-mir-546, mmu-mir-7677, mmu-mir-25, mmu-mir-598, mmu-mir-3569, mmu-mir-1970b, mmu-mir-3103, mmu-mir-6955, mmu-mir-6979, mmu-mir-32, mmu-mir-210, mmu-mir-6994, mmu-mir-877, mmu-mir-125b-2, mmu-mir-3064, mmu-mir-7119, mmu-mir-6400, mmu-mir-674, mmu-mir-7024,
mmu-mir-3082, mmu-mir-3068, mmu-mir-7073, mmu-mir-6970, mmu-mir-8103, mmu-mir-8098, mmu-mir-132, mmu-mir-7030, mmu-mir-12180, mmu-mir-7017, mmu-mir-761, mmu-mir-6902, mmu-mir-96, mmu-mir-7646, mmu-mir-191, mmu-mir-101b, mmu-mir-7036b, mmu-mir-107, mmu-mir-425, mmu-mir-6998, mmu-mir-7067, mmu-mir-497a, mmu-mir-7666, mmu-mir-687, mmu-mir-5622,
mmu-mir-103-2, mmu-mir-7675, mmu-mir-5615-1, mmu-mir-12185, mmu-mir-1306, mmu-mir-7015, mmu-mir-3960, mmu-mir-6931, mmu-mir-6371, mmu-mir-6954, mmu-mir-7034, mmu-mir-7020, mmu-mir-671, mmu-mir-6956, mmu-mir-3620, mmu-mir-7027, mmu-mir-3098, mmu-mir-6975, mmu-mir-6965, mmu-mir-98, mmu-mir-30c-1, mmu-mir-7075, mmu-mir-106b, mmu-mir-8101, mmu-mir-1b,
mmu-mir-343, mmu-mir-6968, mmu-mir-12188, mmu-mir-1967, mmu-mir-1291, mmu-mir-1271, mmu-mir-7079, mmu-mir-2861, mmu-mir-6913, mmu-mir-7091, mmu-mir-195a, mmu-mir-7013, mmu-mir-212, mmu-mir-7670, mmu-mir-7663, mmu-mir-3086, mmu-mir-6922, mmu-mir-6990, mmu-mir-5125, mmu-mir-26b, mmu-mir-664, mmu-mir-3572, mmu-mir-1929, mmu-mir-1934, mmu-mir-33,
mmu-mir-3535, mmu-mir-7003, mmu-mir-6960, mmu-mir-7650, mmu-mir-6387, mmu-mir-3079, mmu-mir-7040, mmu-mir-1958, mmu-mir-713, mmu-mir-3069, mmu-mir-148a, mmu-mir-6928, mmu-mir-7049, mmu-mir-6402, mmu-mir-484, mmu-mir-5627, mmu-mir-6908, mmu-mir-3473d, mmu-mir-6991, mmu-mir-7233, mmu-mir-18a, mmu-mir-146b, mmu-mir-1970c, mmu-mir-7026, mmu-mir-693,
mmu-mir-1198, mmu-mir-7071, mmu-mir-706, mmu-mir-7042, mmu-mir-6912, mmu-mir-6898, mmu-mir-6953, mmu-mir-3094, mmu-mir-27b, mmu-mir-1946b, mmu-mir-7065, mmu-mir-5122, mmu-mir-497b, mmu-mir-26a-2, mmu-mir-7006, mmu-mir-93, mmu-mir-7037, mmu-mir-361, mmu-mir-30e, mmu-mir-1982, mmu-mir-6958, mmu-mir-5624, mmu-mir-6943, mmu-mir-5124a, mmu-mir-6929,
mmu-mir-3473e, mmu-mir-1930, mmu-mir-3113, mmu-mir-686, mmu-mir-5101, mmu-mir-695, mmu-mir-6925, mmu-mir-219a-1, mmu-mir-3091, mmu-mir-592, mmu-mir-6971, mmu-mir-5620, mmu-mir-694, mmu-mir-7647, mmu-mir-16-2, mmu-mir-7219, mmu-mir-7035, mmu-mir-7031, mmu-mir-7064, mmu-mir-7022, mmu-mir-3077, mmu-mir-6930, mmu-mir-7669, mmu-mir-92a-1, mmu-mir-5113,
mmu-mir-3095, mmu-mir-19b-1, mmu-mir-719, mmu-mir-19a, mmu-mir-7087, mmu-mir-12202, mmu-mir-7648, mmu-mir-7046, mmu-mir-7052, mmu-mir-3618, mmu-mir-6905, mmu-mir-7092, mmu-mir-101c, mmu-mir-1945, mmu-mir-7653, mmu-mir-7578, mmu-mir-301a, mmu-mir-1894, mmu-mir-700, mmu-mir-704, mmu-mir-6933, mmu-mir-8118, mmu-mir-423, mmu-mir-6936, mmu-mir-331,
mmu-mir-7668, mmu-mir-7012, mmu-mir-6992, mmu-mir-6359, mmu-mir-6345, mmu-mir-6236, mmu-mir-721, mmu-mir-7661, mmu-mir-140, mmu-mir-7085, mmu-mir-7672, mmu-mir-1964, mmu-mir-151, mmu-mir-3060, mmu-mir-7082, mmu-mir-12193, mmu-mir-15b, mmu-mir-6966, mmu-mir-7115, mmu-mir-6926, mmu-mir-698, mmu-mir-6946, mmu-mir-1192, mmu-mir-6951, mmu-mir-5104b,
mmu-mir-7117, mmu-mir-3084-1, mmu-mir-3084-2, mmu-mir-6967-2, mmu-mir-3083, mmu-mir-7682, mmu-mir-5116, mmu-mir-1960, mmu-mir-1893, mmu-mir-491, mmu-mir-3101, mmu-mir-7651, mmu-mir-128-1, mmu-mir-1950, mmu-mir-182, mmu-mir-872, mmu-mir-7665, mmu-mir-345, mmu-mir-8112, mmu-mir-6987, mmu-mir-6997, mmu-mir-1843b, mmu-mir-3062, mmu-mir-3473a, mmu-mir-7a-1,
mmu-mir-12186, mmu-mir-6976, mmu-mir-183, mmu-mir-8094
